microRNA set: intracellular sodium activated potassium channel activity (GO:0005228)
Species: Homo sapiens
Database: miEAA, GO Annotations indirect mature

microRNAs (7):
- hsa-miR-1305
- hsa-miR-183-3p
- hsa-miR-335-3p
- hsa-miR-335-5p
- hsa-miR-4452
- hsa-miR-4775
- hsa-miR-500a-5p
